# VDR-23401126-LCL-AND-THP1-HUMAN

Organism: Homo sapiens
Source: Harmonizome dataset ChEA Transcription Factor Binding Site Profiles
Set type: transcription factor binding site profile
Association: gene-transcription factor binding site profile associations from low-throughput or high-throughput transcription factor functional studies
Measurement: association by data aggregation

Genes (237):
ABTB2, ACVR1B, ADGRE5, ADGRL4, AGBL4, AGPAT1, AIG1, AKIRIN1, ALDOA, ANP32A, AP3M2, APBB1IP, APCDD1, ARHGAP12, ARHGEF2, ARHGEF28, ARID4A, ARSG, ASAP2, B3GNT2, BAG3, BCAT1, BCL2, BCL2L1, BEND5,
BHLHE23, BMAL1, BMP8A, BMP8B, C3orf52, C8orf44, CACNA1C, CACNA1D, CAMP, CARD11, CARS1, CD248, CELF2, CFHR4, CHD9, CHL1, CKMT1A, CLCN7, CLMN, CMIP, CNOT1, CRADD, CRTAP, CRYZL1, CYP19A1,
CYTH4, DBNL, DCLK1, DENND6B, DLGAP1, DMRTA2, DNAJB12, DSCAML1, EBF3, EFCAB14, EFNA5, ELF4, ELL, ENTPD7, EXOSC7, FAM53B, FBXO24, FGF14, FNIP1, FOXK1, FOXN3, FRMD4A, FSTL4, GALNT5, GAS7,
GFI1B, GLI3, GNG7, GOLGB1, GOLIM4, GPHN, GPT2, GXYLT2, H4C11, HIVEP2, HNRNPA0, HSD11B1, HSD17B2, HTT, IFI27L1, IGFBP7, IL21R, IL40, INPP4A, INSR, INTS6L, INTS9, IQSEC3, IRAK2, IRF5,
ISM1, ITGB2, ITGB5, ITM2C, ITPK1, KCNIP1, KDM5B, KRT35, LAT2, LPAR1, LRCH1, LRCH4, LRIG1, LRSAM1, MAGI3, ME3, MED26, MID1IP1, MINDY4, MIR646HG, MKLN1, MOB3B, MPND, MRTFA, MYO9B,
MYRF, N4BP2, NCK2, NCOR2, NEFH, NEGR1, NKAIN2, NLN, NLRC5, NMNAT2, NUBP1, OTOF, OXCT2, P2RY8, P4HB, PABPC1, PDE4DIP, PDZD7, PHAX, PHF8, PHGDH, PIEZO1, PIK3C2B, PITPNM2, PKD1L1,
PKHD1, PLAT, PLB1, PPFIBP2, PPP1R2, PPP2R3A, PRELID3A, PRKCH, PRKN, PRMT9, PSMB1, PTAFR, PTBP1, PTGER4, PTK2, PTPN2, PUDP, RAB37, RAC2, RALA, RAP1A, RBM15, RBM47, RCSD1, RELT,
RFT1, RGS3, RNF5, RNLS, ROPN1B, RPL12, RPRD2, RUBCN, SCUBE1, SCYL2, SDC1, SEMA6B, SERINC2, SEZ6, SFT2D1, SFXN3, SH3TC1, SHLD1, SLC22A23, SLC25A4, SLC35D4, SLC37A2, SLC38A9, SLC5A4, SLC9A7,
SMARCA5, SNTG1, SNX30, SORCS2, SP100, SSH1, STAP2, STK24, STX8, SULF2, TBC1D5, TBP, TBXAS1, THSD7A, TLE4, TMEM105, TMEM8B, TNFAIP1, TNFRSF14, TNR, TRAPPC3, TRERF1, TRIM56, TRIP12, TSPAN2,
USP2, VASH2, VDR, VPS37B, WDR81, XKR6, XXYLT1, XYLT1, ZMIZ1, ZNF217, ZNF584, ZNF609

Study: PMID:23401126
